GO term: calcium ion transport
Species: Xenopus tropicalis
Database: Gene Ontology annotations
Description: The directed movement of calcium (Ca) ions into, out of or within a cell, or between cells, by means of some agent such as a transporter or pore.
Identifier: GO:0006816
Synonyms: calcium transport
Parent terms: is a metal ion transport
Child terms with annotated genes: store-operated calcium entry (6); Golgi calcium ion transport (1); sarcoplasmic reticulum calcium ion transport (3); calcium ion import (28); calcium ion transmembrane transport (110); calcium ion import into cytosol (20)
Aspect: biological process
Evidence codes: IBA biological aspect of ancestor; IEA electronic annotation; ISS sequence or structural similarity

Genes annotated directly (1):
- letm1 (leucine zipper-EF-hand containing transmembrane protein 1): acts upstream of or within, ISS

Genes annotated directly: acts upstream of or within, IEA (30):
atp2a1 atp2a2 atp2a3 atp2b1 atp2c1 atp2c2 cacng1 cacng2 cacng3 cacng4 cacng5 cacng6 cacng7 cacng8 cat1 itpr1 itpr2 itpr3 LOC100487899 LOC101734375 LOC105947301 LOC116412277 ryr1 ryr3 slc8a1
slc8a2 slc8a3 tmem165 trpv5 trpv6

Genes annotated directly: involved in, IBA (38):
anxa6, cacnb1, cacnb2, cacnb3, cacnb4, chrna1, chrna10, chrna4, chrna5, chrna6, chrna7, chrna9, chrnb1, chrnb2, chrnb3, chrnb4, chrnd, chrne, chrng, htr3a, htr3b, LOC100487782, LOC100494266, LOC100496797, LOC100497855,
LOC101731452, LOC101732933, LOC116410385, pkd1, pkd1l1, ramp1, ramp2, selenok, trpm1, trpm3, trpm6, trpm7, XB5892783

Further genes annotated to more specific terms (86):
pkd2, trpv2, trdn, cacna1h, ghitm, plch1, trpm8, plcb4, tmem123, plcl1, cacna1s, inhbc, plcl2, mcu, trpv4, p2rx4, p2rx2, plcb2, trpc4, atp2b4, slc24a1, smdt1, LOC100127794, p2rx7.2, micu2,
cacna1b, atp2b2, trpv3, slc24a2, htr2c, trpm2l, cacna1g, LOC101730384, XB5937757, slc24a4, nalf2, htr2a, trpc2, cacna1c, zng1a, trpv4l.2, trpv1, mcub, cacna1e, micu3, p2rx1, plcg1, cacna1f, plcg2, plcb3,
trpc1, trpv4l, plch2, orai1, letm2, stim2, slc35g1, nalf1, p2rx5, atp2b3, mcur1, LOC100488276, trpv4l.3, tmem38a, cacna1i, trpc3, trpc6, trpc5, p2rx7, plce1, tmem38b, LOC100494817, plcb1, stim1, p2rx6,
htr2b, trpm2, slc24a5, XB5813854, srl, micu1, orai2, grin1, ibtk, LOC100496658, cacna1a
